Organism: Homo sapiens
Source: CellMarker 2.0
Tissue: Breast
Condition: Brain Cancer

Marker genes (6):
- ALDH: experiment (PMID 30635656)
- BMI1 (BMI1 proto-oncogene, polycomb ring finger): experiment (PMID 30635656)
- CD44 (CD44 molecule (IN blood group)): experiment (PMID 30635656)
- NANOG (Nanog homeobox): experiment (PMID 30635656)
- POU5F1 (POU class 5 homeobox 1): reported as OCT4; experiment (PMID 30635656)
- SOX2 (SRY-box transcription factor 2): experiment (PMID 30635656)

Cell type: Cancer stem cell, Breast, Brain Cancer
Papers: B591, a novel specific pan-PI3K inhibitor, preferentially targets cancer stem cells. Oncogene 2019 (PMID 30635656)
